Organism: Homo sapiens
Source: DoRothEA
Confidence scale: A (highest, curated) to E (lowest, predicted from motifs or co-expression)

Confidence B, negative mode of regulation (11):
- OPRM1 (opioid receptor mu 1)
- CACNA1H (calcium voltage-gated channel subunit alpha1 H)
- BDNF (brain derived neurotrophic factor)
- TUBB3 (tubulin beta 3 class III)
- LIN28A (lin-28 RNA binding posttranscriptional regulator A)
- CHGA (chromogranin A)
- PCSK1 (proprotein convertase subtilisin/kexin type 1)
- VGF (VGF nerve growth factor inducible)
- KCNQ2 (potassium voltage-gated channel subfamily Q member 2)
- GRIN1 (glutamate ionotropic receptor NMDA type subunit 1)
- CARTPT (CART prepropeptide)

Confidence B, positive mode of regulation (1):
GLRA1

Transcription factor: REST (RE1 silencing transcription factor)
